Transcription factor: XRCC6 (X-ray repair cross complementing 6)
Species: Homo sapiens
Database: TransmiR v3, ChIP-seq

Level 1: binding at a predicted promoter (40):
hsa-let-7a-1, hsa-let-7d, hsa-let-7f-1, hsa-let-7i, hsa-mir-10395, hsa-mir-10396a, hsa-mir-10401, hsa-mir-106b, hsa-mir-1205, hsa-mir-1206, hsa-mir-1207, hsa-mir-12119, hsa-mir-12136, hsa-mir-1234, hsa-mir-1302-10, hsa-mir-1302-2, hsa-mir-1302-3, hsa-mir-1538, hsa-mir-203b, hsa-mir-25, hsa-mir-30b, hsa-mir-30d, hsa-mir-3609, hsa-mir-3648-1, hsa-mir-3648-2,
hsa-mir-4503, hsa-mir-4508, hsa-mir-4687, hsa-mir-4712, hsa-mir-4737, hsa-mir-548n, hsa-mir-5692c-2, hsa-mir-5704, hsa-mir-6129, hsa-mir-6505, hsa-mir-6724-3, hsa-mir-6859-2, hsa-mir-922, hsa-mir-93, hsa-mir-9903

Level 2: binding at a promoter supported by high-throughput data (65):
- hsa-mir-6849
- hsa-mir-203a
- hsa-mir-6125
- hsa-mir-6856
- hsa-mir-5009
- hsa-mir-4485
- hsa-mir-6816
- hsa-mir-4647
- hsa-mir-5094
- hsa-mir-5006
- hsa-mir-1248
- hsa-mir-4448
- hsa-mir-1285-1
- hsa-mir-620
- hsa-mir-1825
- hsa-mir-3121
- hsa-mir-601
- hsa-mir-1266
- hsa-mir-5090
- hsa-mir-576
- hsa-mir-5091
- hsa-mir-7150
- hsa-mir-6070
- hsa-mir-1302-11
- hsa-mir-5000
- hsa-mir-6878
- hsa-mir-6844
- hsa-mir-6775
- hsa-mir-621
- hsa-mir-4720
- hsa-mir-3680-1
- hsa-mir-4756
- hsa-mir-6803
- hsa-mir-1229
- hsa-mir-6802
- hsa-mir-4721
- hsa-mir-21
- hsa-mir-4651
- hsa-mir-6859-1
- hsa-mir-3150a
- hsa-mir-628
- hsa-mir-5692b
- hsa-mir-4723
- hsa-mir-589
- hsa-mir-6859-3
- hsa-mir-4663
- hsa-mir-1278
- hsa-mir-4257
- hsa-mir-551b
- hsa-mir-4782
- hsa-mir-765
- hsa-mir-6804
- hsa-mir-548d-1
- hsa-mir-1226
- hsa-mir-548a-3
- hsa-mir-6866
- hsa-mir-3137
- hsa-mir-1204
- hsa-mir-7843
- hsa-mir-6882
- hsa-mir-4784
- hsa-mir-6871
- hsa-mir-939
- hsa-mir-6766
- hsa-mir-4467
